# 3'-phospho-5'-adenylyl sulfate transmembrane transport

Organism: Aspergillus nidulans FGSC A4
Source: Gene Ontology annotations
Aspect: biological process
Evidence codes: IEA electronic annotation

The process in which 3'-phospho-5'-adenylyl sulfate is transported across a membrane.

Genes annotated directly (1):
- ANIA_05801 (putative mitochondrial carrier protein): involved in, IEA

Identifier: GO:1902559
Synonyms: 3'-phosphoadenosine 5'-phosphosulfate transmembrane transport
Parent terms: is a 3'-phosphoadenosine 5'-phosphosulfate transport; is a purine-containing compound transmembrane transport; is a nucleotide transmembrane transport
